PMC9976330-mmc2.docx-0-Significant Different DDR-related Genes Compared With Uninvolved Tissues 1 DDR1
Homo sapiens, Enrichr library Rummagene kinases

Study: PMC9976330
Set type: gene sets mined from supplementary tables of open-access papers
Resource: https://rummagene.com/

Genes (33):
- FANCI (FA complementation group I)
- UBE2T (ubiquitin conjugating enzyme E2 T)
- PNKP (polynucleotide kinase 3'-phosphatase)
- RDM1 (RAD52 motif containing 1)
- FANCD2 (FA complementation group D2)
- RAD54L (RAD54 like)
- RMI2 (RecQ mediated genome instability 2)
- XRCC2 (X-ray repair cross complementing 2)
- PER1 (period circadian regulator 1)
- RAD9A (RAD9 checkpoint clamp component A)
- REV3L (REV3 like, DNA directed polymerase zeta catalytic subunit)
- MCM2 (minichromosome maintenance complex component 2)
- RAD51 (RAD51 recombinase)
- NUDT1 (nudix hydrolase 1)
- CENPX (centromere protein X)
- FANCA (FA complementation group A)
- LIG1 (DNA ligase 1)
- RECQL4 (RecQ like helicase 4)
- C2 (complement C2)
- HES1 (hes family bHLH transcription factor 1)
- FAAP24 (FA core complex associated protein 24)
- H2AX (H2A.X variant histone)
- SEM1 (SEM1 26S proteasome subunit)
- POLD1 (DNA polymerase delta 1, catalytic subunit)
- BLM (BLM RecQ like helicase)
- FEN1 (flap structure-specific endonuclease 1)
- RNASEH2A (ribonuclease H2 subunit A)
- SMUG1 (single-strand-selective monofunctional uracil-DNA glycosylase 1)
- JUNB (JunB proto-oncogene, AP-1 transcription factor subunit)
- POLQ (DNA polymerase theta)
- EXO1 (exonuclease 1)
- EME1 (essential meiotic structure-specific endonuclease 1)
- CLK2 (CDC like kinase 2)
